Factor: Maf (MAF bZIP transcription factor)
Species: Mus musculus
Database: ChIP-Atlas target genes
Method: ChIP-seq peaks within 5 kb of the transcription start site, averaged over public experiments; at most 1,000 genes are listed

Genes ranked by mean peak score (999):
Tcstv3, Mybph, Wrap73, Trp73, Fez2, Dthd1, Pou2af1, Cldn34d, Blmh, Kpna1, Podnl1, Vamp5, Plbd2, Szrd1, Arc, Cxcl10, Gm4832, Sh3bp5, Wbp1l, Arrdc3, Atxn2, Il31ra, Gtf3c2, Nmur1, Irf2bp2,
Cox18, Ifi204, Dus2, Ddx28, Aldh3b3, Gbp7, Cdc42ep3, Rorc, Col16a1, Vps29, Rad9b, Aplp1, Rffl, Snrpc, Gskip, Atg2b, Zap70, Far1, Gng2, Abhd12, Calhm2, Calhm1, Slc15a3, Dynlt4, Btbd19,
Stim1, Hpn, Brox, Aida, Slc16a5, Cltc, Mtpap, Ttc39c, Sspn, Grn, Stat4, Eapp, Slc3a2, Tmem95, Kctd11, Nme7, Blzf1, Emp1, Slc38a7, Bcl2l11, Cdh10, Prr5l, Gstm4, Pecam1, Ufl1,
Srgn, Inpp5d, Rara, Btbd16, Armc5, Zfp696, Cd276, Eef2k, Ptgdr2, C5ar1, Zbtb6, Gstp3, Ranbp2, Exoc3l, E2f4, Slc25a51, Stap1, Cenpc1, Cdk19, Hemk1, Trim45, Samd11, Zfp870, Zfp362, Mafg,
Ercc1, Sco1, Adprm, Ttc41, Hsp90b1, Cpd, Ulk1, Jakmip1, Zfp664, Ccdc92, Rubcn, Psmc3, Twsg1, Gnpda1, Ssbp4, Lrrc23, Flna, Vkorc1, Prss53, Elk3, Zfp963, Eif3d, Mefv, Eif4ebp1, Asmt,
Riok3, Strip1, Pnrc1, Cd47, Atr, 1700065D16Rik, Gzmk, Cela1, Lamtor4, Aldh9a1, Myo1f, Ptpre, B4galnt4, Pepd, Zbtb5, Cetn4, Bbs12, Nr1d2, Rtn3, Elmo3, Nol11, Mmp10, Il1r2, Il17a, Pla2g6,
Foxp1, Eml2, Gm14325, Zfp52, Dctpp1, Tmigd1, Tex14, Itga9, Pigh, Or6c213, Gja1, H1f8, E2f8, Tmem107, Arrb2, Samhd1, Ms4a6c, Disp1, Slc43a2, Herc1, Dnmt1, Ptprf, Nupr1, Hmox2, Utp25,
Zfat, Dnase1l3, Myh7b, Smim3, Raf1, Oasl1, Slfn10, Gm14326, Dynlt2a2, Dynlt2a3, Prdx1, Ubl3, Gtf3c6, Gimap5, Wsb2, Faap20, Spag16, Cobll1, Capn1, Tcte3, Tnfrsf9, Tmem125, Tmem140, Cd28, Tdp2,
Clec12a, Acot13, Ermard, Aff1, Pofut1, Plagl2, Pi4k2a, Golga3, Ahnak, Il17re, Tnfaip8, Abhd6, Map9, Ptger1, Atg7, Traf3ip3, Nfia, P2rx7, Trim39, Dusp19, Ermardl2, Pak6, Rab1a, Ctss, Rtel1,
Tmem175, Gak, Nt5c1a, H4c12, H2bc15, H2ac15, H2-DMb2, Atf6, Ermardl1, Srrm1, Il4ra, Trib1, Nuf2, Sh2d1a, Dchs2, Il23r, Ifi203, Gypc, Ptprj, Fbxo33, Pptc7, Ccl26, Il12rb1, Wwox, Ren2,
Ren1, Trpm6, Tnfrsf26, Ppp4r1, Lpcat1, Msantd1, Zfp652, Cep43, Pikfyve, Idh1, Eya2, Ksr1, Cndp2, Uty, Or11i1, Pnpla8, Tnfrsf18, Poli, Psmc2, Dnajc2, Itga6, Pabpc1, Tcea1, Gzf1, Fnbp1,
Osbpl3, Tpcn2, Cox7a1, Tmem134, Aip, Tagap1, Csf1r, Csf2rb2, Spmip7, Myb, Pcdh7, Scml4, Znhit3, Mapk6, Psmc5, Ftsj3, Gpr65, 2300009A05Rik, Sesn1, Fdxr, Dnaja1, Crem, Syt11, Fbxo40, Sack1g,
Arsg, Mrpl34, Abhd8, Afap1l2, Cox16, Ninj2, Smim33, Tmem106a, Gon4l, Tas1r1, Nol9, Cd1d2, Snx8, Isy1, Gm4861, Timd2, BC107364, Entpd1, Cyp2s1, Tob2, Sytl3, Nr3c1, Elof1, Slc11a2, Il2ra,
Mrpl1, Foxo1, Sqle, Lrrk1, Aldh18a1, Ptpn6, Grcc10, Zfp87, H4c11, Shkbp1, Ddx21, Rtkn, Alpk2, Abcc4, Sytl1, Sec61b, Alg2, Ptprv, Ptpn7, Serpinb6a, Dgkg, Nynrin, Tubb5, Mdc1, Lck,
Shc4, Gadd45a, Srsf12, Cd1d1, Macf1, Slc16a6, Pgrmc2, Cimip3, Taf12, Park7, Fgf9, Csnk1g2, Thumpd3, Rdm1, Ddr1, Ccdc86, Tpt1, Adarb1, Oasl2, Il21, Dclre1c, Tspan14, Coq8a, Mknk2, Eid2b,
Plcl1, Nop2, Naa16, Mtrf1, Sult5a1, Ctla4, Isoc2a, Crcp, Asl, Or12j3, Slc38a10, Zfp971, Gpi1, Rgs1, Pik3r1, Psmc6, Mllt11, Cdc42se1, Rinl, Adipoq, Washc3, Nos2, Ankfy1, Snx2, Rsrp1,
Rreb1, Midn, Rabggta, Dock8, Lacc1, Ccdc122, Zfp266, Smyd1, Plekhh3, Cntnap1, Ccr10, Btaf1, Zc3h7a, Mmp9, Trim69, Klf2, Hk2, Gpr33, Kcnab2, Fau, Arpc3, Cavin3, Srrm2, Hormad2, Trim30a,
Frmd6, Ahr, D16Ertd472e, Xirp1, Spg7, Poldip3, Dnah8, Osm, Bicdl1, Ssbp3, Mad1l1, Zmynd11, Cnksr3, Cdkn2c, Syde1, Sirt4, Hdhd2, Slc48a1, Iba57, Cwh43, Gramd1a, Pde4b, Mynn, Actrt3, Tes,
Milr1, Rab35, Lgr4, Rnase4, Katnal1, Ang, Myct1, Tlr4, Zeb1, Dph5, Slc36a1, Nfyc, Zfp1, Casp7, Amn1, Abcc5, Itgal, Armc7, Psmb4, Ptcd3, Polr1a, Fbxw11, Upp1, Rab11fip1, Lrrfip1,
Lcp2, Cd300ld3, Cdk17, S100a10, Usp25, Phyhd1, Rps29, Cnnm2, Cited2, Erbin, Rhog, Klra4, Klra18, Dnai4, Mier1, Gpr55, Gm527, Add1, Dusp14, Sack1d, Or5af1, Tmem42, Ccm2, Il7r, Gm33989,
Nrep, Pten, Galnt2, Ptdss1, Mterf3, Gpr68, Zswim4, Plekhm3, Dhrs7, Tmem87b, Gm14288, Cisd3, Zfp970, Atxn7l1, Zfp1009, Dnajb6, Dimt1, Nptn, Rtca, Dbt, Ccr5, Btbd8, Camk2g, Ipcef1, Usp44,
Vmn2r102, Il21r, Tlcd1, Nek8, Lgals1, Cldn13, Myo1g, Gpr132, Kremen2, Ap2s1, H3c13, H2bc18, Cd4, Arid3b, Lrig1, Ap2m1, Slc17a8, Ms4a6b, Lif, Necap1, Drc8, Gpr171, Lime1, Cers2, Anxa9,
Sufu, Actr1a, Mrm3, Glod4, Bhlhe40, Arhgap22, Tpbg, Sult6b2, Sfxn3, Pdzd7, M1ap, Dnajb5, Ankrd46, Gm2237, Phax, Aldh7a1, Cisd2, Pxk, Klrc1, Tti2, Gal, Nsmaf, Casp8, Madd, Fbxo7,
Glipr1, Rrp12, Dcaf5, Cdc50a, Rhoh, Rgs3, Pcdhgc4, Dennd4b, Kat2b, Zfp143, Fam110a, Il16, Fli1, Aadacl2fm1, Ensa, Mndal, Gadd45b, Zbtb3, Phf5a, Aco2, Snx30, Rps19, Lancl1, Sod2, Tent4a,
Gstp2, Gstp1, Sbno2, Zfand2b, Casp8ap2, Moxd2, Zfp91, Lpxn, Tex26, Fam167b, Kcnc3, Tmc7, Ttc33, Srxn1, Slc26a8, Mapk14, Ubap1, Avpi1, Sh2b1, Esr1, Bub3, Tspan2, Gpr15, Mad2l2, Draxin,
Bcl2l1, Ifi47, Elmo1, Ltb, Lst1, Gm3636, Zmym5, Alkbh5, Pts, Ifi211, Ddit4, Socs1, Pde6a, Lrch3, Msl3, Cyfip2, Crtap, Tmsb4x, Dipk2a, Slc9a9, Rassf3, Tuba1c, Tmtc2, Nfkbiz, Bmp2k,
Tmcc3, Vps54, Zfp185, Ube2v1, Pim1, Def6, H3c10, H2bc14, Loxl3, Dok1, Rmi2, Zfp516, Ifngr1, Rtraf, Plekhg2, Ltb4r1, Lef1, Fndc3a, Cd226, Sqor, Col13a1, Mrpl36, Rptor, Impact, C1qtnf3,
Ap1m1, Eif2b5, Vav3, Msh6, E230025N22Rik, Dntt, Adora3, Smpd2, Ppil6, Furin, Slamf6, Rimbp3, Zfp418, Wipf1, Tomm40l, Apoa2, Or13a19, Ripor2, Metrnl, Fdps, Fut8, Cyth4, Pigz, Tent5c, Nms,
Acot7, Ppp1ccb, Ube2e1, Arhgef3, Ppfibp2, Ifna13, Tnrc6b, Hk3, Gas2l3, Lalba, Kif2a, Cep83, Scart1, Il12rb2, Ap5b1, Tpra1, Zfp945, Slc45a4, Serinc3, Chmp4b, Zfp667, Gap43, Galnt6, Cep120, Snx3,
Trps1, Nyx, Tff1, Slfn2, Ulk2, Mrpl45, Zfp429, Tpst2, Nemf, Galr3, Slc37a3, Rab19, Rab7, Leprotl1, Musk, Zfp598, Rnf168, Smyd5, Pcyox1l, Lrrc31, Itgb2, Snx10, Gpr174, Rsad2, Clec2d,
Alyref2, Plec, Prrt2, Maz, Sstr3, Tube1, Spns2, Fam229b, Setbp1, Sesn3, Cdc20b, Ier3, Gmeb1, Flot1, Entpd4b, Entpd4, Il2, H2-T24, Ttpal, Asb2, Osbpl9, Msgn1, Mllt6, Kmt2c, Zfp36,
Ugt1a6a, Klf10, Dot1l, Xrcc5, Slc16a10, Ccr9, Hp1bp3, Usp6nl, Ago3, Nap1l4, Plscr3, Parp1, Evl, Mapre2, Syne3, Gmfg, Tmem65, Sae1, Irag2, Ube2b, Tnfrsf8, Cdkl3, Polr2c, Fxyd4, Xrra1,
Tnfrsf4, Spcs2, Dpp4, Exoc4, Tyk2, Tmem156, Syne1, Polr3e, Csk, P2ry12, E2f2, Or10aa3, Eloc, Mtfr1l, Urm1, BC005537, Susd3, Phf11b, Inpp5b, Dhx37, Selenop, Ripk3, Adcy4, Akap10, Ubb,
Csta1, Eif4e, Sdcbp2, Ranbp9, Ly96, Or2t44, Trappc10, Foxb1, Arf1, Trappc4, Rps25, Pheta1, Tnfsf11, Kctd12, Lrp8, Memo1, Ndufc1, Naa15, Mylk2, Trim41, Apobec3, Zmynd8, Prkdc, Abr, Glrx,
Ube4a, Rhbdd2, Fbf1, Lamb3, Gcnt1, Ubald2, Ppip5k2, Gin1, Ell, Rab20, Slc24a3, Ldlrad4, Fam227b, Dtwd1, Dynlt5, Ptp4a1, Gad2, Chchd5, Smo, Clic1, Coa7, Mgat1, Trafd1, Cnot2, Zc3h11a,
Zbed6, Rars1, Flvcr1, Srp14, Kdm4c, Scpep1, Insm1, Map3k19, Dnajb4, Crybg1, Rmc1, Vps37b, Rpl37a, Herc4, Ttll5, Erg28, Synj2, Dock2, Suclg2, Smpdl3a, Izumo1r, Gm4724, Gm2026, Gm2007, Gm14434,
Gm14430, Gm14308, Banp, Zfp790, Ptges3, Atp9a, Psap, Lama5, Trib2, Fem1b, Tfe3, Stx11, Sfmbt2, Meikin, Bnip2, Notch3, Msh5, Smdt1, Sema4a, Mtmr6, Kctd9, Elob, Cdca2, Gcfc2, Cxcr5,
Cox5a, Treml2, Nipal1, Man2a1, Cnga1, Tespa1, Mdm4, Mki67, Nek7, Clip1, Rasip1, Izumo1, Ss18l2, Sec22c, Ivns1abp, Kcnh3, Ppp1r3d, Fam217b, Ndst1, Exoc7, Ndc80, Htr2a, Trim2, Nphp1, Mtln,
Il1r1, Arhgef19, Dusp7, Wdr62, 9930111J21Rik2, Nherf1, Tmem209, Ssmem1, Npc1, Ing4, Tex261, Ptger3, Gm10710, Tank, Sesn2, Atp5mc2, Zmynd10, Rassf1, Fam168a, Zfp493, AI467606, Fgf11, Chrnb1, Son, Nf2,
Larp1b, Iffo2, Gart, Dennd5a, Ahcyl2, Ubash3a, Ltb4r2, Zfp169, Mrpl24, Ifnab, Gm14410, Deptor, Asph, Plcxd2, Wfdc13, Parp14, Il1b, Adnp2, Il17f, Unc119b, Numb, Ptgir, Lamc1, Slc2a5
